Set: GOBP_TELOMERE_LOCALIZATION
Species: Homo sapiens
Database: MSigDB 2026.2.Hs, GO biological process
Description: telomere localization
Exact source: GO:0034397

Members (8):
- KASH5 (KASH domain containing 5)
- NUP98 (nucleoporin 98 and 96 precursor)
- TERB1 (telomere repeat binding bouquet formation protein 1)
- FBXO47 (F-box protein 47)
- NUP160 (nucleoporin 160)
- SUN1 (Sad1 and UNC84 domain containing 1)
- TERB2 (telomere repeat binding bouquet formation protein 2)
- MAJIN (membrane anchored junction protein)
